# ZNF230 (zinc finger protein 230)

Organism: Homo sapiens
Source: ChEA3 tissue library, osteoblast
Content: genes co-expressed with the factor in samples of this tissue

Co-expressed genes (300):
PPM1D, VSTM1, TRMT11, ATG5, H1-1, H1-3, NUDT6, UBE3D, SAMD13, ZNF250, SPAG16, RP11-106D4.3, CNIH4, PLSCR2, WNT4, CWF19L2, CGRRF1, FNTA, C3orf49, FDX1, H4C1, AMN1, CCNB2P1, KATNA1, H2BC17,
PMPCB, ZNF277, CRBN, CRIPT, ZNF599, H2BC8, PTCH2, MRPS30, EFCAB5, RGS9, FEZF2, RP4-597J3.1, CTD-2026D20.3, SPATA7, DNAAF2, C8orf44, LCN15, NPHP1, H3C8, ENPP7P8, RP11-106E7.1, RAD17P2, COX11, TTC32, SMIM7,
RP3-405J10.5, STPG4, ABCA10, GCFC2, CTC-422A18.1, H2BC5, ERVMER34-1, GIMAP2, ZNF543, SEC22A, H2BC11, PATL2, DPY19L2P3, RP11-437B10.1, RAB26, SMIM8, DPH6, RP11-709A23.2, STKLD1, ERCC8, YIPF4, PPP1R26P1, ISCA1, ANAPC10, IGBP1,
C1orf50, NECAB1, MGST2, SAR1B, SERGEF, VENTXP5, ANKRA2, FGFR1OP2, MED30, NPM1P11, STOML3, CIBAR1, PIGH, ARIH2OS, RAB9A, PHOX2A, H4C15, SLC25A26, SMIM11, PIGFP2, CAMLG, RP11-33B1.1, RP11-395C17.1, THAP9, ZNF254,
RP11-1016B18.1, RMND5A, HSD17B11, MRPS21P9, H3C13, PANK2, TTC33, SMIM1, CCM2L, MSANTD1, RP11-8L18.2, ZNF394, PSTK, PDE6C, ATP6V1G1P7, RP11-592N21.1, HIKESHI, RP11-212F11.1, VAPA, RP11-705C15.2, SLC71A3P, MED21, NF1P5, ZNF32, DRAM2,
WARS2, LKAAEAR1, CISD1, AC144530.1, KBTBD6, AC010150.1, LYPLAL1, RP11-697N18.1, SRP54-AS1, TRIM51, LRRC26, PPA2, KLF4P1, TRPM5, H1-2, H2AC8, THRSP, H2BC14, RPL17P26, AC241585.1, ZNF586, PDYN, ADPRM, RP11-641C17.4, LIPT2,
ALG5, ARG2, TEFM, TMPRSS11F, TYW5, GNA15, TP53RK, SLCO1B1, GALK2, COA5, DCLRE1C, TPGS1, ZNF227, ZFAND1, C1orf54, DRC9, CRYBA1, RPSAP67, TYRO3P, CH17-124M20.1, RPL23AP36, AIFM3, CLDN10, AC131097.4, UTP23,
RAMAC, MRPS31, MGAT4EP, CLPSL1, AC138517.5, RP11-844G16.1, GSTA9P, POLR2M, AC125232.1, ZNF688, TEX29, LCE1C, ZSCAN16, AC004022.8, RP11-160A9.3, H3C7, H2BC9, ZNF585A, TIGD4, SCGB1D2, ZNF771, AUH, RP11-244H18.4, NDUFB5, IGFL1,
ADGRE1, NKPD1, LCE1E, DEFB4B, TMEM242, U82671.8, BORCS7, REM2, EIF3E, CRYBG2, OR4F15, KRTAP10-12, MEIG1, C7orf33, HBA1, RPS3AP47, SSX2, SLC2A4, SUMO2P17, AC055733.1, RP11-247I13.6, MS4A12, C2orf78, RBP7, EAPP,
HDAC8, RP5-1055C14.6, H2AC11, APOC3, RPL32P29, RP11-358D17.1, RP11-270C12.3, TNFSF10, ELF2, ERN2, RNF19BPY, TCEAL5, KCNJ16, RPS2P46, OR4C48P, RP11-321E2.8, RP11-321E2.9, SLC2A3P4, PRAMEF8, RPL7P61, RP11-580P21.1, TMEM52, PNLIPRP2, CCL11, BNIP3P27,
AC087499.5, ZNF648, MYT1, ACOT8, RP11-123C21.1, RGS6, LINGO4, MLIP, LHX3, CTD-2037K23.1, WASHC2EP, SLC22A10, PET117, SEMG2, RP11-106J23.1, CKS1BP7, RP11-156P1.2, TMSB15B, TEX13D, DEFB118, INSM2, RPL7P28, IGHV1-3, RPL41P2, H4C9,
RP11-263C16.2, GUCA2B, H2BC12L, MTCO2P31, MTATP6P9, RP11-716D19.1, BCORP1, RP11-158C21.2, RPS23P6, PHOSPHO2, FEM1AP3, TRAJ16, RP11-496B10.1, FAM30B, CTD-3236F5.1, OR2T35, FRG2IP, OR4C7P, RP11-3K16.1, RP11-639F1.2, RP11-98P2.1, CTB-25J19.1, RP11-759A9.2, HMX2, KRT126P
